# 19840643-Table2

Organism: Homo sapiens
Source: Harmonizome dataset GeneSigDB Published Gene Signatures
Set type: PubMedID
Association: gene-PubMedID associations by PubMedID of publication reporting gene signature
Measurement: association by data aggregation

Genes (45):
ZFHX4, COLEC12, KCNK1, SHISA3, MMP3, PTGIS, B3GNT5, PTGER2, SLC14A1, SPAG16, ANXA3, WNT16, NEK2, FLRT3, BCL2A1, CXCL14, LRRTM2, EPHA4, NUDT10, TNFRSF19, ITGB8, TRPA1, WNT2, SYNPO2L, MME,
CFI, NFE2L3, ITGA6, ALDH1A3, MKX, LRATD1, PDPN, ACKR2, BNC2, RHOU, CSGALNACT1, MCTP2, HAPLN1, TMSB15A, KRTAP1-1, SPON1, CLMP, SFRP1, HS3ST1, NDC80

Study: PMID:19840643
Link: http://genesigdb.org/genesigdb/signaturedetail.jsp?signatureId=19840643-Table2
